norepinephrine biosynthetic process
Gallus gallus, Gene Ontology annotations

The chemical reactions and pathways resulting in the formation of norepinephrine, a hormone secreted by the adrenal medulla, and a neurotransmitter in the sympathetic peripheral nervous system and in some tracts in the central nervous system. It is also the demethylated biosynthetic precursor of epinephrine.

Identifier: GO:0042421
Synonyms: levarterenol biosynthesis; levarterenol biosynthetic process; noradrenaline biosynthesis; noradrenaline biosynthetic process; norepinephrine anabolism; norepinephrine biosynthesis
Parent terms: is a norepinephrine metabolic process; is a catecholamine biosynthetic process
Aspect: biological process
Evidence codes: IBA biological aspect of ancestor; IEA electronic annotation; ISS sequence or structural similarity

Genes annotated directly (5):
- THL (tyrosine hydroxylase): involved in, IBA
- GATA3 (GATA binding protein 3): involved in, ISS
- DBH (dopamine beta-hydroxylase): involved in, IBA; IEA
- A0A8V0YYW8: involved in, IEA
- TH (tyrosine hydroxylase): involved in, IBA; IEA
